BAZ2B (bromodomain adjacent to zinc finger domain 2B)
Homo sapiens, ChEA3 tissue library, osteoblast

Content: genes co-expressed with the factor in samples of this tissue

Co-expressed genes (300):
TIGD1, TBC1D32, ZNF717, CYP46A1, TRAPPC3L, TTC34, FMO5, ZBTB20, ADGB, TCP11L2, ATM, ICA1L, ZNF652, KANSL1L, DELEC1, ZNF426, B4GALNT2, POU5F2, TBL1XR1, LHFPL5, RP11-484L7.2, ZNF808, DNAH7, LRIG2, SFT2D2,
AP3B2, HIPK3, RB1CC1, SLC24A2, AC000367.1, DST, KLHL24, NXNL2, SHPRH, AP000769.1, RP11-453N18.1, AGO3, SLC1A6, ZNF490, BLTP1, EFCAB6, RPS4XP5, CREBRF, ANKRD36C, ANKRD20A19P, VPS13C, MBD5, ZNF442, SERPINA10, ADAM32,
PTEN, BICC1, RP11-9J18.1, PHF3, VNN3P, AC092881.1, HECA, ANKRD36, KIAA0825, CPLANE1, EPC1, SHOC1, MAPK9, GCSAML, ACSM3, GTF2IP7, RP11-226E21.4, ZBED6, DIP2C-AS1, RP11-320P11.1, LECT2, ANKAR, NOTCH2NLA, ANKRD44, ZNF264,
DSE, B3GAT1, ERVW-1, FCRL5, HSPD1P11, SMG1P1, RIMKLBP2, FBXW7, HERC1, CFAP69, TOR1AIP2, PRDM5, HMGB1P23, PPEF2, SPATA6L, RP11-176H8.1, TECRL, RP11-646I6.3, SBF2, SMG1P3, TRPM7, ASPA, RP11-1023L17.1, PHB1P2, ARHGAP15,
CIAO2AP1, RP11-384L8.2, CCDC169, PCCA, PLCG2, ARIH1, SNX13, GDAP2, ZNF121, DYNC2H1, RP1-27C22.1, USH2A, AC005086.3, DYNAP, SLC25A47P1, RIMBP3C, CTB-159G17.4, KCNJ13, STON2, ZNF141, MAGI2, H1-5, CHCHD4P5, BRWD1, HLA-DPB2,
RP11-317B17.4, TULP4, OMG, NFU1P2, ACAP2, RP11-277I20.2, TRAPPC2P2, CTD-2008O4.1, MS4A6A, PLLP, ZBTB37, ZNF814, HSBP1P1, H2AC21, RPS3AP42, H4C4, AP000857.2, ZNF557, TEX35, ARHGAP12, H2BC15, POFUT3, GPR137C, APLF, OFD1P17,
STXBP4, OR3D1P, RPS26P5, AC083875.2, EIF4E2P1, ELOBP4, TMEM14EP, TAS2R30, TNRC6B, RAB37, RP4-777G9.1, AC004945.1, ZNF638, CSPG4P11, SLCO4C1, RP1-102G20.4, MTRNR2L10, CCDC144CP, HLA-Z, H1-4, AL358113.1, SNRPGP18, PGBD2, RP11-410C4.2, AC093084.1,
SMAD2, ANKRD36B, ANKRD30BL, H2AC4, RP11-749H20.3, ZNF451, RP11-272L13.4, ZNF780A, H2BC3, RP11-252A24.2, PRR13P1, RP1-34B20.21, NIP7P3, ZNF460, RP11-21M7.2, RP11-1J11.1, ZNF91, RP11-467I20.4, PIAS2, ZNF765, GGNBP1, RP11-673D15.7, RP11-3K24.3, DYRK1A, RP11-484L7.1,
CCDC171, ZNF280D, RP11-767L7.2, H4C16, FBXL4, BMS1P22, RBMS3, ILF2P1, RP11-393I2.2, ELOA3P, DNM1P51, PSAPL1, RP11-454F8.2, H4C5, RP11-81B10.2, RLIMP1, DUTP7, ZNF805, SPG11, RC3H1, TAS2R9, FMO3, BIRC6, RSU1P3, RP11-170N16.2,
TTN, DMXL1, GOLGA2P5, PARGP1, ANGEL2, UHRF2P1, RPS16P5, DNAI4, IL7, MTRNR2L13, MARK2P8, ITPRID1, H4C3, AC007327.6, KCND2, H2BC13, CLEC4E, RP11-5N19.3, MDM4, CTB-20D2.1, APPBP2, RP11-157K17.5, RP11-430H12.2, H4C6, EYA1,
SLC30A7, ATL3, ALDH6A1, DSEL, SPATA31G1, JMY, RP11-211A18.1, RP11-43D4.2, TNPO1P1, INPP5B, APOBEC4, RP11-19G24.2, RPL21P23, ZNF546, PLEKHA5, DPY19L1P1, RPL36AP48, TOGARAM1, N4BP2L2, RTL1, OR7E2P, RP11-532F6.2, H2AC17, RP11-386I23.1, ANAPC10P1,
RP11-144O23.22, KLHL11, PALS2, ERBIN, AC096921.2, RP11-613M10.8, MTRNR2L12, H4C2, ZBP1, CLN5, CEP162, H2BC10, FAM133CP, EFCAB12, EVI2A, GPR22, MTRNR2L1, LRBA, RP11-2J18.1, VPS13D, H2AC12, MEGF11, KATNBL1P2, UBR5, ERVFRD-1
